# seed germination

Organism: Arabidopsis thaliana
Source: Gene Ontology annotations
Aspect: biological process
Evidence codes: IBA biological aspect of ancestor; IDA direct assay; IEA electronic annotation; IEP expression pattern; IGI genetic interaction; IMP mutant phenotype; TAS traceable author statement

The physiological and developmental changes that occur in a seed commencing with water uptake (imbibition) and terminating with the elongation of the embryonic axis.

Genes annotated directly (98):
- ABI5 (Basic-leucine zipper (bZIP) transcription factor family protein): acts upstream of or within, IEP PMID:18941053 | involved in, IEA
- ACT7 (actin 7): acts upstream of or within, IMP PMID:12535345
- AGB1 (GTP binding protein beta 1): acts upstream of or within, IMP PMID:18441222
- AGG2 (G-protein gamma subunit 2): acts upstream of or within, IMP PMID:18441222 | involved in, IBA
- AIL5 (AINTEGUMENTA-like 5): acts upstream of or within, IMP PMID:19109301
- AIM1 (Enoyl-CoA hydratase/isomerase family): acts upstream of or within, IMP PMID:10521521
- APX6 (ascorbate peroxidase 6): acts upstream of or within, IMP PMID:25049361
- ARP6 (actin-related protein 6): acts upstream of or within, IMP PMID:28258158
- AT1G11780 (oxidoreductase, 2OG-Fe(II) oxygenase family protein): acts upstream of or within, IGI with AT5G01780 PMID:38432357
- AT1G45180 (RING/U-box superfamily protein): involved in, IDA PMID:39629967; IEA
- AT1G49590 (C2H2 and C2HC zinc fingers superfamily protein): acts upstream of or within, IMP PMID:25684655
- AT1G74350 (Intron maturase, type II family protein): acts upstream of or within, IMP PMID:24506473
- AT1G74360 (Leucine-rich repeat protein kinase family protein): acts upstream of or within, IMP PMID:29213277
- AT2G48130 (Bifunctional inhibitor/lipid-transfer protein/seed storage 2S albumin superfamily protein): acts upstream of or within, IMP PMID:30242928
- AT3G08870 (Concanavalin A-like lectin protein kinase family protein): involved in, IEA
- AT3G22490 (Seed maturation protein): acts upstream of or within, IMP PMID:12175017 | involved in, IMP PMID:12175017; IBA
- AT3G58060 (Cation efflux family protein): acts upstream of or within, IMP PMID:28461400
- AT4G03090 (sequence-specific DNA binding transcription factor ATNDX): acts upstream of or within, IMP PMID:31919300
- AT4G19330 (kelch repeat F-box protein): acts upstream of or within, IMP | involved in, IMP
- AT4G32460 (choice-of-anchor C domain protein, putative (Protein of unknown function, DUF642)): involved in, IMP PMID:25442819
- AT5G01780 (2-oxoglutarate-dependent dioxygenase family protein): acts upstream of or within, IGI with AT1G11780 PMID:38432357
- AT5G04500 (glycosyltransferase family protein 47): acts upstream of or within, IMP PMID:29760197
- AT5G08450 (zinc finger CCCH domain protein): acts upstream of or within, IMP PMID:24058159
- AT5G11310 (Pentatricopeptide repeat (PPR) superfamily protein): acts upstream of or within, IMP PMID:25005137
- AT5G11420 (transmembrane protein, putative (Protein of unknown function, DUF642)): involved in, IMP PMID:25442819
- AT5G13200 (GRAM domain family protein): acts upstream of or within, IMP PMID:24767125
- AT5G42940 (RING/U-box superfamily protein): involved in, IDA PMID:39629967; IEA
- AT5G57710 (Double Clp-N motif-containing P-loop nucleoside triphosphate hydrolases superfamily protein): acts upstream of or within, IMP PMID:23893171
- ATARCA (Transducin/WD40 repeat-like superfamily protein): acts upstream of or within, IGI with RACK1B_AT PMID:21098678 | involved in, IEA
- ATML1 (Homeobox-leucine zipper family protein / lipid-binding START domain-containing protein): acts upstream of or within, IMP PMID:24989044
- BME3 (Plant-specific GATA-type zinc finger transcription factor family protein): acts upstream of or within, IMP PMID:16359389
- bZIP44 (basic leucine-zipper 44): acts upstream of or within, IMP PMID:23461773
- CP1: acts upstream of or within, IMP PMID:24130194
- DAG1 (Dof-type zinc finger DNA-binding family protein): acts upstream of or within, IMP PMID:10640273 | involved in, IBA
- DAG2 (Dof-type zinc finger DNA-binding family protein): acts upstream of or within, IMP PMID:12084825 | involved in, IBA
- EBS (PHD finger family protein / bromo-adjacent homology (BAH) domain-containing protein): acts upstream of or within, IMP PMID:11340178 | involved in, IBA
- emb1220 (pre-mRNA processing ribonucleoprotein binding region-containing protein): acts upstream of or within, IMP PMID:25684655
- EMB2770 (pre-mRNA splicing factor-like protein): acts upstream of or within, IMP PMID:25684655
- EPR1: acts upstream of or within, TAS PMID:10972890
- GA3OX2 (gibberellin 3-oxidase 2): acts upstream of or within, IEP PMID:9836749
- GG1 (Ggamma-subunit 1): acts upstream of or within, IMP PMID:18441222
- GLR3.5 (glutamate receptor 3.5): acts upstream of or within, IMP PMID:25681329
- GP ALPHA 1 (G protein alpha subunit 1): acts upstream of or within, IMP PMID:12068128
- GR-RBP2 (glycine-rich RNA-binding protein 2): acts upstream of or within, IMP PMID:17376161
- HDA7 (histone deacetylase7): acts upstream of or within, IMP PMID:23878078
- HGPT (Hypoxanthine-guanine phosphoribosyltransferase): acts upstream of or within, IMP PMID:17635220
- IP5PI (inositol polyphosphate 5-phosphatase I): involved in, IMP PMID:17237190
- IP5PII (myo-inositol polyphosphate 5-phosphatase 2): acts upstream of or within, IMP PMID:17237190
- KP1 (kinesin-like protein 1): involved in, IMP PMID:21406623
- LAF3 (Amidohydrolase family): involved in, IEP PMID:14645728
- LECRKA4.1 (lectin receptor kinase a4.1): acts upstream of or within, IMP PMID:18987212
- LECRKA4.2 (lectin receptor kinase a4.1): acts upstream of or within, IMP PMID:18987212 | involved in, IEA
- LECRKA4.3 (lectin receptor kinase a4.3): acts upstream of or within, IMP PMID:18987212 | involved in, IEA
- LIG6 (DNA LIGASE 6): acts upstream of or within, IMP PMID:20584150 | involved in, IEP PMID:20584150
- LRR XI-23 (Leucine-rich receptor-like protein kinase family protein): acts upstream of or within, IMP PMID:20811905
- MAN5 (Glycosyl hydrolase superfamily protein): acts upstream of or within, IMP PMID:20878180
- MAN6 (Glycosyl hydrolase superfamily protein): acts upstream of or within, IMP PMID:20878180
- MAN7 (Glycosyl hydrolase superfamily protein): acts upstream of or within, IMP PMID:20878180
- MBR1 (RING/U-box superfamily protein): involved in, IDA PMID:39629967; IEA
- MBR2 (RING/U-box superfamily protein): involved in, IDA PMID:39629967; IEA
- MKK3 (mitogen-activated protein kinase kinase 3): involved in, IMP PMID:38968100
- MLH1 (MUTL-homologue 1): acts upstream of or within, IMP PMID:17559505
- NG1 (Pentatricopeptide repeat (PPR-like) superfamily protein): acts upstream of or within, IMP PMID:21889052
- nMAT1 (Intron maturase, type II family protein): acts upstream of or within, IMP PMID:22429648
- NSP1 (nitrile specifier protein 1): acts upstream of or within, IMP PMID:31850033 | involved in, IEP PMID:31850033; IEA
- NSP2 (nitrile specifier protein 2): acts upstream of or within, IMP PMID:31850033 | involved in, IEA
- NSP3 (nitrile specifier protein 3): involved in, IEP PMID:31850033; IEA
- NSP4 (nitrile specifier protein 4): involved in, IEP PMID:31850033; IEA
- NTL8 (NTM1-like 8): acts upstream of or within, IMP PMID:18363782 | involved in, IDA PMID:18363782; IMP PMID:19704545
- OLEO1 (oleosin 1): acts upstream of or within, IGI with OLEO2 PMID:18485063
- OLEO2 (oleosin 2): acts upstream of or within, IGI with OLEO1 PMID:18485063
- OLEO4 (oleosin 4): acts upstream of or within, IGI with OLEO1 PMID:18485063
- PAP15 (purple acid phosphatase 15): acts upstream of or within, IMP PMID:19633233
- PDF2: acts upstream of or within, IMP PMID:24989044
- PERK4 (roline-rich extensin-like receptor kinase 4): acts upstream of or within, IMP PMID:19566594
- PIMT1 (protein-l-isoaspartate methyltransferase 1): acts upstream of or within, IMP PMID:19011119
- PLDALPHA1 (phospholipase D alpha 1): acts upstream of or within, IMP PMID:17565616
- PRF3 (profilin): acts upstream of or within, IMP PMID:23052593
- PTB1 (polypyrimidine tract-binding protein 1): acts upstream of or within, IMP PMID:23192226 | involved in, IEA
- PTB2 (polypyrimidine tract-binding protein 2): acts upstream of or within, IMP PMID:23192226 | involved in, IEA
- RAB28 (responsive to abscisic acid 28): acts upstream of or within, IMP PMID:12175017 | involved in, IBA
- RACK1B_AT (receptor for activated C kinase 1B): acts upstream of or within, IGI with ATARCA PMID:21098678 | involved in, IEA
- RACK1C_AT (receptor for activated C kinase 1C): acts upstream of or within, IGI with ATARCA, RACK1B_AT PMID:21098678 | involved in, IEA
- RBOHB (respiratory burst oxidase-like protein): acts upstream of or within, IMP PMID:19761445
- RING1A (RING 1A): acts upstream of or within, IMP PMID:31919300
- ROF1 (rotamase FKBP 1): acts upstream of or within, IMP PMID:23133621
- RRP41L (3'-5'-exoribonuclease family protein): acts upstream of or within, IMP PMID:23132787
- RVE2 (Homeodomain-like superfamily protein): acts upstream of or within, IMP PMID:17587236
- SCO1 (Translation elongation factor EFG/EF2 protein): acts upstream of or within, IMP PMID:16525888
- SCP2 (sterol carrier protein 2): acts upstream of or within, IMP PMID:18687588
- SLY1 (F-box family protein): acts upstream of or within, IMP PMID:17384169
- SPHK1 (sphingosine kinase 1): acts upstream of or within, IMP PMID:18557834
- TFIIS (transcript elongation factor IIS): acts upstream of or within, IMP PMID:8587986
- TPC1 (two-pore channel 1): acts upstream of or within, IMP PMID:15772667
- Tudor2 (TUDOR-SN protein 2): acts upstream of or within, IMP PMID:20396901
- UGT80B1 (UDP-Glycosyltransferase superfamily protein): acts upstream of or within, IMP PMID:10384728
- UNE10 (basic helix-loop-helix (bHLH) DNA-binding superfamily protein): acts upstream of or within, IMP PMID:31732705
- VGT1 (vacuolar glucose transporter 1): acts upstream of or within, IMP PMID:17284600

Genes annotated directly: involved in, IBA (6):
AT1G64620, AT4G04260, AT5G27980, AT5G53260, AT5G53270, ATECP31

Further genes annotated to more specific terms (17):
ARA12 AT4G28370 AT1G74450 KNAT7 GAUT11 AT2G18150 LUG SPI AT4G36430 EXT-like AT5G66390 SEP3 AT3G50990 LUH AT1G28240 IRX14 AT2G18140

Identifier: GO:0009845
Parent terms: is a multicellular organismal process; part of seedling development
Child terms with annotated genes: mucilage extrusion from seed coat (17)
